Organism: Homo sapiens
Source: Gene Ontology annotations
Aspect: molecular function
Evidence codes: IEA electronic annotation

Genes annotated directly (2):
- F2RL1: enables, IEA
- F2RL2: enables, IEA

Further genes annotated to more specific terms (3):
- F2RL3
- GP1BA (glycoprotein Ib platelet subunit alpha)
- F2R

GO term: proteinase-activated receptor activity
A G protein-coupled receptor activity that is activated by cleavage by a serine protease, exposing a tethered ligand corresponding to the new N-terminus, which binds to the receptor and activates it.
Identifier: GO:0001648
Synonyms: protease-activated receptor activity; proteinase activated receptor activity
Parent terms: is a G protein-coupled peptide receptor activity
Child terms with annotated genes: thrombin-activated receptor activity (5)
